Exc L5 Themis Rgpd6 (id:217)
Homo sapiens, Enrichr library HuBMAP ASCT plus B augmented w RNAseq Coexpression

Set type: marker genes of a cell type
Resource: https://hubmapconsortium.github.io/ccf-asct-reporter/

Genes (101):
- CD3E (CD3 epsilon subunit of T-cell receptor complex)
- EBF1 (EBF transcription factor 1)
- LAMA4 (laminin subunit alpha 4)
- LRRC32 (leucine rich repeat containing 32)
- GZMK (granzyme K)
- GRK5 (G protein-coupled receptor kinase 5)
- ZEB2 (zinc finger E-box binding homeobox 2)
- ARID5B (AT-rich interaction domain 5B)
- COL1A2 (collagen type I alpha 2 chain)
- RFTN1 (raftlin, lipid raft linker 1)
- GIMAP7 (GTPase, IMAP family member 7)
- NLRP1 (NLR family pyrin domain containing 1)
- PDGFRA (platelet derived growth factor receptor alpha)
- PTGDR (prostaglandin D2 receptor)
- DAAM2 (dishevelled associated activator of morphogenesis 2)
- SH2D1A (SH2 domain containing 1A)
- RASGRF2 (Ras protein specific guanine nucleotide releasing factor 2)
- PODN (podocan)
- FYN (FYN proto-oncogene, Src family tyrosine kinase)
- CYLD (CYLD lysine 63 deubiquitinase)
- ICOS (inducible T cell costimulator)
- CAMK4 (calcium/calmodulin dependent protein kinase IV)
- ABI3BP (ABI family member 3 binding protein)
- GIMAP4 (GTPase, IMAP family member 4)
- GIMAP5 (GTPase, IMAP family member 5)
- GPRASP1 (G protein-coupled receptor associated sorting protein 1)
- VCAM1 (vascular cell adhesion molecule 1)
- GPR155 (G protein-coupled receptor 155)
- THEMIS (thymocyte selection associated)
- TRAT1 (T cell receptor associated transmembrane adaptor 1)
- GALNT15 (polypeptide N-acetylgalactosaminyltransferase 15)
- LDB2 (LIM domain binding 2)
- DPT (dermatopontin)
- TRAC (T cell receptor alpha constant)
- PLCL1 (phospholipase C like 1 (inactive))
- ETS1 (ETS proto-oncogene 1, transcription factor)
- SLFN5 (schlafen family member 5)
- SNED1 (sushi, nidogen and EGF like domains 1)
- ITGA1 (integrin subunit alpha 1)
- DCN (decorin)
- WIPF1 (WAS/WASL interacting protein family member 1)
- ABCD2 (ATP binding cassette subfamily D member 2)
- ISLR (immunoglobulin superfamily containing leucine rich repeat)
- S1PR1 (sphingosine-1-phosphate receptor 1)
- COL6A3 (collagen type VI alpha 3 chain)
- CD248 (CD248 molecule)
- AEBP1 (AE binding protein 1)
- CFH (complement factor H)
- ADGRL4 (adhesion G protein-coupled receptor L4)
- CMAHP (cytidine monophospho-N-acetylneuraminic acid hydroxylase, pseudogene)
- JCHAIN (joining chain of multimeric IgA and IgM)
- FLI1 (Fli-1 proto-oncogene, ETS transcription factor)
- CD28 (CD28 molecule)
- ITK (IL2 inducible T cell kinase)
- CCSER2 (coiled-coil serine rich protein 2)
- ZNF831 (zinc finger protein 831)
- IL7R (interleukin 7 receptor)
- PDGFRB (platelet derived growth factor receptor beta)
- PRRX1 (paired related homeobox 1)
- IFI16 (interferon gamma inducible protein 16)
- GZMA (granzyme A)
- SYT11 (synaptotagmin 11)
- RHOJ (ras homolog family member J)
- DDR2 (discoidin domain receptor tyrosine kinase 2)
- ASPN (asporin)
- PDE7B (phosphodiesterase 7B)
- PTGDS (prostaglandin D2 synthase)
- FBLN5 (fibulin 5)
- SYNPO2 (synaptopodin 2)
- PI16 (peptidase inhibitor 16)
- BTN3A3 (butyrophilin subfamily 3 member A3)
- CD2 (CD2 molecule)
- RBMS3 (RNA binding motif single stranded interacting protein 3)
- KLF12 (KLF transcription factor 12)
- DOCK10 (dedicator of cytokinesis 10)
- SLC9A9 (solute carrier family 9 member A9)
- OGN (osteoglycin)
- ITGA8 (integrin subunit alpha 8)
- TGFBR3 (transforming growth factor beta receptor 3)
- VSTM4 (V-set and transmembrane domain containing 4)
- SGCD (sarcoglycan delta)
- FGF7 (fibroblast growth factor 7)
- CTLA4 (cytotoxic T-lymphocyte associated protein 4)
- GNG2 (G protein subunit gamma 2)
- TMEM119 (transmembrane protein 119)
- COL5A3 (collagen type V alpha 3 chain)
- ABCA8 (ATP binding cassette subfamily A member 8)
- CACNA1C (calcium voltage-gated channel subunit alpha1 C)
- ARHGEF6 (Rac/Cdc42 guanine nucleotide exchange factor 6)
- ENPP2 (ectonucleotide pyrophosphatase/phosphodiesterase 2)
- SYNE1 (spectrin repeat containing nuclear envelope protein 1)
- GBP1 (guanylate binding protein 1)
- ZBTB20 (zinc finger and BTB domain containing 20)
- TMEM204 (transmembrane protein 204)
- MAF (MAF bZIP transcription factor)
- ADAMTS5 (ADAM metallopeptidase with thrombospondin type 1 motif 5)
- LRRN3 (leucine rich repeat neuronal 3)
- ZEB1 (zinc finger E-box binding homeobox 1)
- ACTA2 (actin alpha 2, smooth muscle)
- PLXDC1 (plexin domain containing 1)
- RORA (RAR related orphan receptor A)
